6-phosphofructokinase activity
Mus musculus, Gene Ontology annotations

Catalysis of the reaction: ATP + D-fructose-6-phosphate = ADP + D-fructose 1,6-bisphosphate.

Identifier: GO:0003872
Synonyms: 6-phosphofructokinase reduction
Parent terms: is a phosphofructokinase activity
Aspect: molecular function
Evidence codes: IBA biological aspect of ancestor; IDA direct assay; IEA electronic annotation; IMP mutant phenotype; ISO sequence orthology; ISS sequence or structural similarity; NAS non-traceable author statement

Genes annotated directly (3):
- Pfkm (phosphofructokinase, muscle): enables, IMP PMID:17595219; IDA (occurs in skeletal muscle tissue) PMID:17720578; IMP (occurs in skeletal muscle tissue) PMID:19696889; IMP PMID:19696889; 8 more
- Pfkp (phosphofructokinase, platelet): enables, IEA; ISS; IBA; ISO; 1 more
- Pfkl (phosphofructokinase, liver, B-type): contributes to, ISO | enables, IDA PMID:6450202; IDA PMID:8172601; IDA PMID:9287040; IEA; 2 more

Complexes and other annotated entities (2):
- 6-phosphofructo-2-kinase/fructose-2,6-biphosphatase 3 complex: enables, NAS PMID:15581487
- 6-phosphofructokinase, M4 homotetramer: enables, NAS PMID:24817713
